Thickened calvaria
Homo sapiens, DisGeNET, all sources

UMLS: C1858452
Class: Finding

Score 0.1 to 0.3 (27):
- AGA (aspartylglucosaminidase)
- RUNX2 (RUNX family transcription factor 2)
- CDH11 (cadherin 11)
- ERCC8 (ERCC excision repair 8, CSA ubiquitin ligase complex subunit)
- COL11A1 (collagen type XI alpha 1 chain)
- ERCC6 (ERCC excision repair 6, chromatin remodeling factor)
- FLNA (filamin A)
- GNAS (GNAS complex locus)
- HPGD (15-hydroxyprostaglandin dehydrogenase)
- LRP5 (LDL receptor related protein 5)
- SMAD4 (SMAD family member 4)
- MAN2B1 (mannosidase alpha class 2B member 1)
- NONO (non-POU domain containing octamer binding)
- TNFRSF11B (TNF receptor superfamily member 11b)
- RPS6KA3 (ribosomal protein S6 kinase A3)
- SFRP4 (secreted frizzled related protein 4)
- AP1S2 (adaptor related protein complex 1 subunit sigma 2)
- PTDSS1 (phosphatidylserine synthase 1)
- PLEKHM1 (pleckstrin homology and RUN domain containing M1)
- POLR3A (RNA polymerase III subunit A)
- SLC17A5 (solute carrier family 17 member 5)
- DYM (dymeclin)
- GNPTAB (N-acetylglucosamine-1-phosphate transferase subunits alpha and beta)
- PHF6 (PHD finger protein 6)
- TMEM67 (transmembrane protein 67)
- AMER1 (APC membrane recruitment protein 1)
- SGMS2 (sphingomyelin synthase 2)
